Phenotype: pars intermedia
Species: Danio rerio
Database: ZFIN single-gene phenotypes, by affected structure or process
Description: Caudal portion of the adenohypophysis.
Identifier: ZFA:0001197
Parent terms: is a anatomical entity; is a portion of tissue; part of adenohypophysis
Child terms with annotated genes: melanocyte stimulating hormone secreting cell (2)
Aspect: zebrafish anatomy

Genes whose perturbation gives this phenotype (2):
- tnksb (tankyrase, TRF1-interacting ankyrin-related ADP-ribose polymerase b): (melanocyte stimulating hormone secreting cell decreased amount) WT + MO2-tnksb ZDB-PUB-150715-4
- fgf3 (fibroblast growth factor 3): (physical object quality) zf44Tg + MO1-fgf3 ZDB-PUB-080610-7; (physical object quality) zf113Tg; zf44Tg + MO1-fgf3 ZDB-PUB-080610-7

Further genes annotated to more specific terms (2):
- eya1 (EYA transcriptional coactivator and phosphatase 1)
- six1b (SIX homeobox 1b)
